Structure: mesenteric lymph node
Species: Mus musculus
Database: Alliance of Genome Resources curated wild-type expression
Identifier: EMAPA:35561
Parent terms: is a abdominal lymph node; part of gut mesentery
Aspect: anatomical structure

Genes expressed here (183):
- Phpt1 (phosphohistidine phosphatase 1): (TS28, knock-in reporter) PMID:24194600
- Mpzl1: (TS28, knock-in reporter) PMID:24194600
- Tdrp: (TS28, knock-in reporter) PMID:24194600
- AI837181: (TS28, knock-in reporter) PMID:24194600
- Adgre1 (adhesion G protein-coupled receptor E1): (TS28, RT-PCR) PMID:23762286
- Casc3: (TS28, knock-in reporter) PMID:24194600
- Zbtb5: (TS28, knock-in reporter) PMID:24194600
- Tgm3: (TS28, knock-in reporter) PMID:24194600
- Pigq: (TS28, knock-in reporter) PMID:24194600
- Arih2: (TS28, knock-in reporter) PMID:24194600
- Rln1: (TS28, knock-in reporter) PMID:24194600
- Amigo3: (TS28, knock-in reporter) PMID:24194600
- Gpx1: (TS28, knock-in reporter) PMID:24194600
- P2ry13: (TS28, knock-in reporter) PMID:24194600
- Bacc1: (TS28, knock-in reporter) PMID:24194600
- Cyp7b1: (TS28, knock-in reporter) PMID:24194600
- Lum: (TS28, knock-in reporter) PMID:24194600
- Hbq1a (hemoglobin, theta 1A): (TS28, knock-in reporter) PMID:24194600
- Mat2a: (TS28, knock-in reporter) PMID:24194600
- Ace: (TS28, knock-in reporter) PMID:24194600
- Lrrfip1: (TS28, knock-in reporter) PMID:24194600
- Penk: (TS28, knock-in reporter) PMID:24194600
- Dnase1l2: (TS28, knock-in reporter) PMID:24194600
- Klf9: (TS28, knock-in reporter) PMID:24194600
- Sacm1l: (TS28, knock-in reporter) PMID:24194600
- Rasd1: (TS28, knock-in reporter) PMID:24194600
- Tmem119: (TS28, knock-in reporter) PMID:24194600
- Edn2 (endothelin 2): (TS28, knock-in reporter) PMID:24194600
- Ube2j1: (TS28, knock-in reporter) PMID:24194600
- Nr1h3: (TS28, knock-in reporter) PMID:24194600
- Tmem184b: (TS28, knock-in reporter) PMID:24194600
- Nup62: (TS28, knock-in reporter) PMID:24194600
- Vti1a: (TS28, knock-in reporter) PMID:24194600
- Kif2c (kinesin family member 2C): (TS28, knock-in reporter) PMID:24194600
- Trpc6: (TS28, knock-in reporter) PMID:24194600
- Tatdn2: (TS28, knock-in reporter) PMID:24194600
- Lama4: (TS28, knock-in reporter) PMID:24194600
- Snai2: (TS28, knock-in reporter) PMID:24194600
- Ypel3: (TS28, knock-in reporter) PMID:24194600
- Trpc5: (TS28, knock-in reporter) PMID:24194600
- Ptprc: (TS28, immunohistochemistry) PMID:22354913
- Zhx3: (TS28, knock-in reporter) PMID:24194600
- Slc45a3: (TS28, knock-in reporter) PMID:24194600
- Ch25h: (TS28, knock-in reporter) PMID:24194600
- Fth1: (TS28, knock-in reporter) PMID:24194600
- Sgpl1: (TS28, knock-in reporter) PMID:24194600
- Atp6v0a4: (TS28, knock-in reporter) PMID:24194600
- Tnpo2: (TS28, knock-in reporter) PMID:24194600
- Elmo3 (engulfment and cell motility 3): (TS28, knock-in reporter) PMID:24194600
- Tmub2: (TS28, knock-in reporter) PMID:24194600
- Pcdh18: (TS28, knock-in reporter) PMID:24194600
- Cul1: (TS28, western) PMID:10531039
- Caskin2: (TS28, knock-in reporter) PMID:24194600
- Cxcl12: (TS28, knock-in reporter) PMID:24194600
- Apln: (TS28, knock-in reporter) PMID:24194600
- Gpr20: (TS28, knock-in reporter) PMID:24194600
- Srsf11: (TS28, knock-in reporter) PMID:24194600
- Cck: (TS28, knock-in reporter) PMID:24194600
- Ddx39a: (TS28, knock-in reporter) PMID:24194600
- Lef1: (TS28, knock-in reporter) PMID:24194600
- Prox1: (TS28, RT-PCR) PMID:21705651
- Arf1: (TS28, knock-in reporter) PMID:24194600
- Tyms (thymidylate synthase): (TS28, knock-in reporter) PMID:24194600
- Cavin3: (TS28, knock-in reporter) PMID:24194600
- Adcyap1r1: (TS28, knock-in reporter) PMID:24194600
- Trim59: (TS28, knock-in reporter) PMID:24194600
- Samd9l: (TS28, knock-in reporter) PMID:24194600
- Mettl28: (TS28, knock-in reporter) PMID:24194600
- Rufy3: (TS28, knock-in reporter) PMID:24194600
- Nin: (TS28, knock-in reporter) PMID:24194600
- Osmr (oncostatin M receptor): (TS28, RNA in situ) PMID:12049776
- Prg3: (TS28, knock-in reporter) PMID:24194600
- Lyve1: (TS28, RT-PCR) PMID:21705651
- Arap1: (TS28, knock-in reporter) PMID:24194600
- F13a1: (TS28, knock-in reporter) PMID:24194600
- Il6ra: (TS28, knock-in reporter) PMID:24194600
- Ncoa1: (TS28, knock-in reporter) PMID:24194600
- Il33: (TS28, knock-in reporter) PMID:24194600
- Ikzf3: (TS28, knock-in reporter) PMID:24194600
- Rabl6: (TS28, knock-in reporter) PMID:24194600
- Actg1: (TS28, knock-in reporter) PMID:24194600
- Sst: (TS28, knock-in reporter) PMID:24194600
- Sik1: (TS28, knock-in reporter) PMID:24194600
- Npsr1: (TS28, knock-in reporter) PMID:24194600
- Siglec1: (TS28, knock-in reporter) PMID:24194600
- Bcl7b: (TS28, knock-in reporter) PMID:24194600
- Ccl9: (TS28, knock-in reporter) PMID:24194600
- Ift43 (intraflagellar transport 43): (TS28, knock-in reporter) PMID:24194600
- Gna13: (TS28, knock-in reporter) PMID:24194600
- Nmral1: (TS28, knock-in reporter) PMID:24194600
- Aph1a: (TS28, knock-in reporter) PMID:24194600
- Ranbp2: (TS28, knock-in reporter) PMID:24194600
- Nfil3: (TS28, knock-in reporter) PMID:24194600
- Rln3 (relaxin 3): (TS28, knock-in reporter) PMID:24194600
- Zzef1: (TS28, knock-in reporter) PMID:24194600
- Nxn: (TS28, knock-in reporter) PMID:24194600
- Coro1a: (TS28, knock-in reporter) PMID:24194600
- Nkx2-3: (TS28, RT-PCR) PMID:21705651
- C1qtnf7: (TS28, knock-in reporter) PMID:24194600
- Igfbp7: (TS28, knock-in reporter) PMID:24194600
- Ube2g1 (ubiquitin-conjugating enzyme E2G 1): (TS28, knock-in reporter) PMID:24194600
- Slc2a2: (TS28, knock-in reporter) PMID:24194600
- Ptpn14: (TS28, knock-in reporter) PMID:24194600
- Hbb-bh2: (TS28, knock-in reporter) PMID:24194600
- Gal: (TS28, knock-in reporter) PMID:24194600
- Psmf1: (TS28, knock-in reporter) PMID:24194600
- Vps39: (TS28, knock-in reporter) PMID:24194600
- Atp13a2: (TS28, knock-in reporter) PMID:24194600
- Uts2 (urotensin 2): (TS28, knock-in reporter) PMID:24194600
- Cdkn1a: (TS28, knock-in reporter) PMID:24194600
- Reg2: (TS28, knock-in reporter) PMID:24194600
- Cd3e: (TS28, immunohistochemistry) PMID:22354913
- Fam20a: (TS28, knock-in reporter) PMID:24194600
- Ap4e1: (TS28, knock-in reporter) PMID:24194600
- Ncoa5: (TS28, knock-in reporter) PMID:24194600
- Zfp871 (zinc finger protein 871): (TS28, knock-in reporter) PMID:24194600
- Wbp1l: (TS28, knock-in reporter) PMID:24194600
- Arhgef15: (TS28, knock-in reporter) PMID:24194600
- Pom121: (TS28, knock-in reporter) PMID:24194600
- Fzd4: (TS28, knock-in reporter) PMID:24194600
- Rrm1 (ribonucleotide reductase M1): (TS28, knock-in reporter) PMID:24194600
- Ppp4r2: (TS28, knock-in reporter) PMID:24194600
- Emg1: (TS28, knock-in reporter) PMID:24194600
- Adam8: (TS28, knock-in reporter) PMID:24194600
- Ube2e2: (TS28, knock-in reporter) PMID:24194600
- Ccnt2: (TS28, knock-in reporter) PMID:24194600
- Dpm3: (TS28, knock-in reporter) PMID:24194600
- Lamtor1: (TS28, knock-in reporter) PMID:24194600
- Abca3: (TS28, knock-in reporter) PMID:24194600
- Oxtr (oxytocin receptor): (TS28, knock-in reporter) PMID:24194600
- Orai1: (TS28, knock-in reporter) PMID:24194600
- Ikzf5 (IKAROS family zinc finger 5): (TS28, knock-in reporter) PMID:24194600
- Nsrp1: (TS28, western) PMID:34037780
- Parp11: (TS28, knock-in reporter) PMID:24194600
- Aldoa (aldolase A, fructose-bisphosphate): (TS28, knock-in reporter) PMID:24194600
- Madcam1: (TS28, immunohistochemistry) PMID:22354913
- Pdpn (podoplanin): (TS28, RT-PCR) PMID:21705651
- Flt4: (TS28, RT-PCR) PMID:21705651
- Prelp: (TS28, knock-in reporter) PMID:24194600
- Il7: (TS28, knock-in reporter) PMID:22786774
- Rnf10: (TS28, knock-in reporter) PMID:24194600
- Synm: (TS28, knock-in reporter) PMID:24194600
- Inf2: (TS28, knock-in reporter) PMID:24194600
- Dbn1: (TS28, knock-in reporter) PMID:24194600
- Pum2: (TS28, knock-in reporter) PMID:24194600
- Septin5: (TS28, knock-in reporter) PMID:24194600
- Smim8: (TS28, knock-in reporter) PMID:24194600
- Zfyve21: (TS28, knock-in reporter) PMID:24194600
- Inpp5e: (TS28, knock-in reporter) PMID:24194600
- Ptma: (TS28, knock-in reporter) PMID:24194600
- Evi2b: (TS28, knock-in reporter) PMID:24194600
- Ddrgk1: (TS28, knock-in reporter) PMID:24194600
- D1Pas1: (TS28, knock-in reporter) PMID:24194600
- Slc39a5: (TS28, knock-in reporter) PMID:24194600
- Cdk9 (cyclin dependent kinase 9): (TS28, knock-in reporter) PMID:24194600
- Erf: (TS28, knock-in reporter) PMID:24194600
- Nudt14: (TS28, knock-in reporter) PMID:24194600
- Thbd: (TS28, knock-in reporter) PMID:24194600
- Lta: (TS28, knock-in reporter) PMID:24194600
- Afap1l2: (TS28, knock-in reporter) PMID:24194600
- Tnfsf10: (TS28, knock-in reporter) PMID:24194600
- Cldn12: (TS28, knock-in reporter) PMID:24194600
- Izumo1r: (TS28, knock-in reporter) PMID:24194600
- Ccr6: (TS28, knock-in reporter) PMID:24194600
- Dctn2: (TS28, knock-in reporter) PMID:24194600
- Galp: (TS28, knock-in reporter) PMID:24194600
- Acvr1: (TS28, knock-in reporter) PMID:24194600
- Rbp4: (TS28, knock-in reporter) PMID:24194600
- C9orf72: (TS28, knock-in reporter) PMID:24194600
- Axin2: (TS28, knock-in reporter) PMID:24194600
- Prr15l: (TS28, knock-in reporter) PMID:24194600
- Adra2a: (TS28, knock-in reporter) PMID:24194600
- Bmi1: (TS28, knock-in reporter) PMID:24194600
- Etfbkmt: (TS28, knock-in reporter) PMID:24194600
- Thbs1: (TS28, knock-in reporter) PMID:24194600
- Ube3c: (TS28, knock-in reporter) PMID:24194600
- Prkab1: (TS28, knock-in reporter) PMID:24194600
- Map3k8: (TS28, knock-in reporter) PMID:24194600
- Clspn: (TS28, knock-in reporter) PMID:24194600
- Acsl5: (TS28, knock-in reporter) PMID:24194600
- Fzd2: (TS28, knock-in reporter) PMID:24194600
- Socs1: (TS28, knock-in reporter) PMID:24194600
- Frmd4b: (TS28, knock-in reporter) PMID:24194600
